Organism: Homo sapiens
Source: ChEA3 tissue library, all tissues
Content: genes co-expressed with the factor in samples of this tissue

Co-expressed genes (300):
PPP1R1B, LLGL2, MOGAT2, GUCA2A, CLRN3, SLC39A5, PRAP1, C11orf86, AMN, BTNL3, CDHR2, MYO1A, ACE2, CDHR5, EPS8L3, ENTPD8, MEP1A, SLC6A19, ALDOB, APOBEC1, XPNPEP2, PHGR1, DPEP1, DEFA5, PRR15L,
NHERF4, TMEM94, MISP, RBP2, AOC1, DGAT1, CPO, GUCA2B, TMIGD1, FABP2, CREB3L3, TMEM253, SLC23A1, CDX1, SLC10A2, DEFA6, CES2, SLC13A2, CLCA1, GBA3, CASKIN2, CHP2, KHK, VIL1, MTTP,
SLC7A9, SLC5A1, PTPRH, DHRS11, BTNL8, CYP4F12, ISX, ACE, MYO15B, MUC6, C1orf115, ITLN2, SLC51B, SI, NAALADL1, ANPEP, GPA33, BAIAP2L2, GUCY2C, SLC15A1, APOA4, FABP1, FABP6, KRT20, ENPEP,
NR1H4, TRIM15, SELENOP, TSPAN8, SLC5A9, MEP1B, TM4SF20, LGALS4, ACSL5, PPP1R14D, ZG16, SULT1A2, CDX2, HSD11B2, SDCBP2, FBF1, CCL25, CDH17, GRB7, HID1, PCK2, PRSS8, HHLA2, GNA11, SPINK4,
MUC17, CCL15-CCL14, EPCAM, REG3A, SLC5A12, CDC42EP5, MUC3A, PLS1, ARHGEF16, MUC13, FAM3B, FGFR4, CLDN15, PLCB3, NR1I2, HNF4G, PLA2G2A, SEMA4G, TMEM82, TFF3, EPS8L2, ALPI, FUT3, C17orf78, USH1C,
DMBT1, REG4, AKR7A3, ERBB2, TUBAL3, UGT2A3, IL22RA1, HNF4A, ERICH4, AC007325.2, LRRC66, MALL, GMDS, TM6SF2, CLDN7, ZACN, EVPL, OLFM4, MALRD1, TMEM54, PLB1, PRODH, ADGRG7, MGAM, PGAP3,
NEU4, B3GALT5, RETNLB, MAOA, TKFC, ADAMDEC1, UNC5CL, NAT8B, FAM3D, CUBN, ALDH3B2, TMEM45B, DQX1, ALOX15B, ORMDL3, RAB17, LGALS2, MUCL1, VILL, PBLD, PLEKHG6, HEPH, MYO7B, HKDC1, ST14,
ERBB3, RP11-296A16.1, CIDEB, MMP15, FCGBP, CES3, INAVA, OAT, ST6GALNAC1, ABCC12, CYP4F2, KCNJ13, SOWAHA, SLC39A4, CYP2J2, MGAT4B, TDP2, MTMR11, CRYL1, SLC13A1, NAT2, CAPN5, TMEM37, PSMD3, MYO1D,
AZGP1, IGSF9, LGALS3BP, ABCC3, ESRRA, ABCG2, GSDMB, SLC3A1, SLC9A3, B3GNT3, ACY1, CBLC, CYP2C18, SLC26A3, TJP3, ANO9, PYY, SERHL2, RHPN1, KRTAP5-1, UGT2B17, TRIM31, POF1B, MS4A10, ENTPD5,
NLRP6, ELMO3, LRRC31, NBL1, CRAT, PCK1, ABCC11, GPR160, EPHX2, CCDC68, LRRC19, SLC34A3, MYH14, TMEM63A, FUT6, CGN, CCL11, SMIM24, VDR, SCGB1C2, VIPR1, DPP4, MICALL2, SCGB1C1, SLC17A4,
SLC6A8, SLC46A3, UGT1A5, ACSF2, MST1R, CAPN13, ENTPD2, IGHA2, GAL3ST2, SLC28A1, SHROOM1, PLXNB3, GGT1, OTC, PPP1R16A, SLC44A4, APOB, ENPP7, SPINT1, RP11-77K12.7, SOAT2, UGT1A10, SLC67A1, PRR15, RRBP1,
TRBV7-4, HSD17B11, TMEM238L, GLYCTK, EME2, GCNT3, DUSP9, ZNF511-PRAP1, CPHL1P, GSTA6P, FOXP4, PLA2G12B, SMLR1, REEP6, ITLN1, GSTA1, MYO5B, TPRN, RECQL5, MGAM2, CLDN3, IGLV1-51, AC003989.3, GGT6, LASP1

Transcription factor: TBX10 (T-box transcription factor 10)
